Regulator: Trim21 (tripartite motif-containing 21)
Species: Mus musculus
Database: RegNetwork

Targets (7):
Igtp, Parp14, Stat1, Gbp3, Fcgr2b, Irgm1, Ddx41
